# inviable mononucleate aseptate cell with cell cycle arrest at mitotic G2/M phase transition

Organism: Schizosaccharomyces pombe
Source: PomBase single-locus phenotype annotations

A cell morphology phenotype in which a vegetative cell is inviable, contains one nucleus, has no septum, and progression through the mitotic cell cycle is arrested at the mitotic G2/M phase transition.

Genes whose perturbation gives this phenotype (1):
- orc5 (origin recognition complex subunit Orc5): orc5-655 (unknown, Not assayed or wild type, microscopy) PMID:15507118

Further genes annotated to more specific terms (9):
- mcm6 (MCM DNA helicase complex subunit Mcm6)
- sds21 (serine/threonine protein phosphatase PP1 catalytic subunit Sds21)
- cdc18 (MCM loader)
- cdc2 (cyclin-dependent protein kinase Cdk1/Cdc2)
- sfh1 (RSC complex subunit Sfh1)
- ubc11 (ubiquitin-conjugating enzyme E2-C Ubc11)
- top3 (DNA topoisomerase III)
- tif1 (translation initiation factor eIF4A Tif1)
- cut9 (anaphase-promoting complex TPR lobe subcomplex subunit Cut9/Apc6)

Identifier: FYPO:0005367
Synonyms: inviable mononucleate aseptate cell with mitotic cell cycle arrest at mitotic G2/M phase transition during vegetative growth; inviable mononucleate aseptate vegetative cell arrested at G2/M; inviable mononucleate aseptate vegetative cell with cell cycle arrest at mitotic G2/M phase transition; inviable mononucleate aseptate vegetative cell with cell cycle arrest at mitotic G2/M phase transition during mitotic cell cycle; inviable mononucleate aseptate vegetative cell with mitotic cell cycle arrest at mitotic G2/M phase transition; inviable mononucleate aseptate vegetative cell with mitotic G2/M phase transition arrest
Parent terms: is a abnormal cell cycle arrest at mitotic G2/M phase transition; is a inviable aseptate mononucleate vegetative cell
Child terms with annotated genes: inviable elongated mononucleate aseptate cell with cell cycle arrest at mitotic G2/M phase transition (9)
